# inositol hexakisphosphate 2-phosphatase activity (GO:0052826)

Organism: Homo sapiens
Source: miEAA, GO Annotations indirect mature

microRNAs (5):
hsa-miR-1-3p hsa-miR-454-5p hsa-miR-4670-3p hsa-miR-340-5p hsa-miR-374b-5p
